# srx

Organism: Homo sapiens
Source: Harmonizome dataset GeneRIF Biological Term Annotations
Set type: biological term
Association: gene-biological term associations from literature-supported statements describing functions of genes
Measurement: association by literature curation

Genes (7):
MYH9, PRDX1, PRDX2, PRDX3, S100A4, SESN2, SRXN1
